Organism: Homo sapiens
Source: ChEA3 tissue library, ovary
Content: genes co-expressed with the factor in samples of this tissue

Co-expressed genes (300):
ZNF598, DVL3, NAA60, PLEKHM2, AP3D1, GTF2F1, HGS, SH3GL1, PNPLA6, XPO6, AMPD2, FUS, RXRA, PACSIN2, VPS37C, PHRF1, TELO2, E4F1, REXO1, PIGQ, NADK, CIZ1, TMEM259, IKBKG, CSNK1D,
TRMT61A, NOTCH1, ZSWIM9, MLST8, NEURL4, RANBP10, NELFB, PKD1P6, ZNF784, HIRA, CSK, KATNB1, GRK2, PGS1, CPLANE2, CRAMP1, DENND4B, RGS19, ABCC1, MED16, MAPK8IP3, TNRC18, RAB40C, INPP5E, TTLL12,
LSM14B, NPRL3, TBL3, MUS81, LRPAP1, LA16C-306E5.2, PREX1, IGHMBP2, SNHG33, RNF26, TUBGCP2, WDR24, BCL9L, ARHGAP39, PTPN23, INPPL1, SCYL1, JMJD8, PCGF2, RAB3IL1, IRF2BP1, TOLLIP, SGSH, CHTF18, TTYH3,
OAF, GPR137, MFN2, ZNF358, DVL1, ARFGAP1, KDM4B, NACC2, EIF4H, STRN4, RPS6KA4, TMEM184B, INTS1, ZNF768, DCAF15, GLIS2, TMEM201, ARHGAP27, SEC14L1, LLGL1, BORCS8-MEF2B, AP5B1, ZDHHC7, DEXI, ARHGEF17,
PKD1P1, CNNM3, CLCN7, WASH2P, TBKBP1, MLLT1, PRKAR1B, ZDHHC18, MTA1, IGFBP4, GIT1, ZNF710, ZNF512B, RNF44, FLOT2, ORAI1, AMDHD2, CCDC71, DVL2, BCKDK, GAK, LONP1, RAI1, MAFG, ULK1,
MAP7D1, TSC2, UPF1, ATP13A1, DGCR2, FHL3, TCF3, AKT1, GLI2, LDB1, EDC4, ADRA1D, CDC42BPB, ABHD8, DDX54, GPSM1, KIAA2013, RP13-638C3.6, BRAT1, MGAT1, ARMC5, RPTOR, REPIN1, AP2A2, NBEAL2,
ZNF653, NCOR2, TSPAN4, FBXW5, NCLN, FAAP100, SBF1, SLC4A2, RABL6, SCRIB, CTDSP1, TRAF7, ZC3H3, FAM168B, TMEM39B, VPS18, C1orf159, FLYWCH1, DAPK3, SNRNP70, THAP4, NDOR1, SGSM2, ZNF786, PEX10,
STXBP2, CHRNG, GYS1, CORO1B, EVI5L, SCARF2, MED12, RSAD1, CCDC97, BAP1, MBD6, KCTD5, NDST2, ZNF282, CD276, TAF1C, PCNX3, VPS51, DUX4L50, ATN1, STK40, FURIN, AC007389.1, BCAR1, MEN1,
SH3RF3, ARHGAP23, RUSF1, SLC39A13, MGAT4B, DNAAF5, SRRM2, HOXD13, FZD2, SRC, SH3BP2, CCDC78, FBXL19, HEXD, CLUH, MYPOP, IRAK1, VPS9D1, HCFC1, RP11-1212A22.1, VAC14, PHC2, GET4, CORO7, LRRC14,
MIB2, CEP131, CD151, DYSF, HNRNPM, ZC3H18, QTGAL, SPINDOC, RP11-1280N14.3, BET1L, ECI1, ZBTB17, HNRNPA3, KLHL21, OPRL1, ZNF316, CTB-50L17.10, ASB6, RNH1, SGTA, UNKL, TLE5, POLD1, GLYR1, FASN,
TNIP2, PPP1R26, ASPNAT, CASKIN1, TMEM109, STX16-NPEPL1, CSNK1G2, MAP3K11, SLC9A1, MICALL1, GLI4, CCM2, MPP3, LARP1, GPSM3, VASN, TYK2, RP1-130H16.18, CDK11B, SYVN1, PRMT2IP, KCNE5, SHARPIN, AL034550.1, PHC1P1,
CHMP1A, EHD1, ABL1, DGKQ, TCEA2, ZNF628, RTN4R, TMEM250, GTPBP6, RTL8C, TNFRSF1A, RING1, RP11-206L10.2, ZNF205, RP11-697E2.12, RP13-608F4.5, ASCC2, ABTB1, AC112497.1, TAB1, ZNF668, PFN1, FRAT1, RNF40, ARFRP1

Transcription factor: ZNF319 (zinc finger protein 319)
